GO term: tertiary granule membrane
Species: Bos taurus
Database: Gene Ontology annotations
Description: The lipid bilayer surrounding a tertiary granule.
Identifier: GO:0070821
Parent terms: is a secretory granule membrane; part of tertiary granule
Aspect: cellular component
Evidence codes: IEA electronic annotation

Genes annotated directly (1):
- SLC11A1 (solute carrier family 11 member 1): located in, IEA
